Disease: pontocerebellar hypoplasia type 3
Species: Xenopus laevis
Database: Alliance of Genome Resources disease annotations
Description: A pontocerebellar hypoplasia that is characterized by progressive microcephaly, hypotonia, dysmorphic features, profound intellectual disability and seizure, has material basis in autosomal recessive inheritance of mutation in the PCLO gene.
Identifier: DOID:0060272
Synonyms: cerebellar atrophy with progressive microcephaly; CLAM; PCH3; PCH with optic atrophy
Parent terms: is a pontocerebellar hypoplasia
Evidence codes: IEA electronic annotation

Associated genes (2):
- pclo.L (piccolo presynaptic cytomatrix protein L homeolog): implicated via orthology, IEA based on PCLO (Hsa)
- pclo.S (piccolo presynaptic cytomatrix protein S homeolog): implicated via orthology, IEA based on PCLO (Hsa)
